Apoptotic Cleavage Of Cell Adhesion Proteins R-HSA-351906
Homo sapiens, Enrichr library Reactome 2022

Set type: genes taking part in a curated pathway
Resource: https://reactome.org/download-data

Genes (11):
- DSPP (dentin sialophosphoprotein)
- CTNNB1 (catenin beta 1)
- CASP3 (caspase 3)
- TJP2 (tight junction protein 2)
- DSG3 (desmoglein 3)
- FZR1 (fizzy and cell division cycle 20 related 1)
- TJP1 (tight junction protein 1)
- OCLN (occludin)
- DSG2 (desmoglein 2)
- DSG1 (desmoglein 1)
- PKP1 (plakophilin 1)
